Relations of Homo sapiens BDH2 in curated interaction databases, through Pathway Commons

BDH2 interacts with AVP (IntAct/BioGRID) [PMID 28514442]; CDCA4 (IntAct/BioGRID) [PMID 28514442]; CFAP36 (IntAct/BioGRID) [PMID 28514442]; CFTR (IntAct) [PMID 35156780]; CITED1 (BioGRID) [PMID 33961781]; CKS2 (BioGRID) [PMID 33961781]; CYREN (BioGRID) [PMID 33961781]; DHRS4 (BioGRID) [PMID 33961781]; DSCC1 (BioGRID) [PMID 33961781]; EID1 (IntAct/BioGRID) [PMID 28514442]; FNBP4 (BioGRID) [PMID 33961781]; GOLGA7 (BioGRID) [PMID 33961781]; HSPA8 (BioGRID) [PMID 32687490]; MAD1L1 (BioGRID) [PMID 33961781]; MAD2L1 (BioGRID) [PMID 33961781]; METTL2B (BioGRID) [PMID 33961781]; MPP1 (BioGRID) [PMID 33961781]; NFYC (IntAct/BioGRID) [PMID 32296183]; PCSK1 (BioGRID) [PMID 33961781]; PFKFB4 (BioGRID) [PMID 36115843]; POLA2 (BioGRID) [PMID 33961781]; PPIE (BioGRID) [PMID 33961781]; RAB27B (IntAct/BioGRID) [PMID 28514442]; SNCA (BioGRID) [PMID 17893145, 36634849]; SND1 (BioGRID) [PMID 33961781].
BDH2 interacts with TEX13A (IntAct/BioGRID) [PMID 28514442]; TMOD3 (IntAct/BioGRID) [PMID 28514442]; TRAPPC2 (BioGRID) [PMID 33961781]; TRAPPC2B (BioGRID) [PMID 33961781]; TRIB2 (IntAct/BioGRID) [PMID 28514442]; TRIM67 (BioGRID) [PMID 36215168]; TRIP11 (BioGRID) [PMID 33961781]; TSC22D3 (BioGRID) [PMID 33961781]; VAT1 (BioGRID) [PMID 33961781]; WWOX (BioGRID) [PMID 33961781]; XIAP (BioGRID) [PMID 33961781]; ZCCHC9 (BioGRID) [PMID 33961781].